GO term: negative regulation of skeletal muscle tissue growth
Species: Bos taurus
Database: Gene Ontology annotations
Description: Any process that stops, prevents, or reduces the frequency, rate or extent of skeletal muscle growth.
Identifier: GO:0048632
Synonyms: down regulation of skeletal muscle growth; down-regulation of skeletal muscle growth; downregulation of skeletal muscle growth
Parent terms: is a regulation of skeletal muscle tissue growth; is a negative regulation of developmental growth
Regulates: negatively regulates skeletal muscle tissue growth
Aspect: biological process
Evidence codes: IEA electronic annotation

Genes annotated directly (1):
- MSTN (myostatin): involved in, IEA
